Organism: Homo sapiens
Source: miEAA, miRWalk GO mature

microRNAs (17):
hsa-let-7b-5p, hsa-miR-1-3p, hsa-miR-101-3p, hsa-miR-103a-3p, hsa-miR-141-3p, hsa-miR-145-5p, hsa-miR-15a-5p, hsa-miR-16-5p, hsa-miR-199a-5p, hsa-miR-200a-3p, hsa-miR-200b-3p, hsa-miR-200c-3p, hsa-miR-212-3p, hsa-miR-26b-5p, hsa-miR-335-5p, hsa-miR-429, hsa-miR-590-3p

microRNA set: GO2000020 positive regulation of male gonad development
